Organism: Homo sapiens
Source: GenCC gene-disease validity submissions

Genes (2):
- PRDM6 (PR/SET domain 6): supportive (autosomal dominant, Orphanet) PMID:27181681
- TFAP2B (transcription factor AP-2 beta): supportive (autosomal dominant, Orphanet) PMID:21643846

Disease: familial patent arterial duct
Identifier: MONDO:0018758
